Disease: CLOVES syndrome
Species: Mus musculus
Database: Rat Genome Database disease ontology annotations
Description: A syndrome that is characterized by congenital lipomatous overgrowth, progressive, complex and mixed truncal vascular malformation, and epidermal nevi that has material basis in somatic mosaicism for postzygotic activating mutations in the PIK3CA gene on chromosome 3q26.
Identifier: DOID:0080351
Synonyms: Clove Syndrome; congenital lipomatous overgrowth, vascular malformations, and epidermal nevi; Congenital Lipomatous Overgrowth, Vascular Malformations, Epidermal Nevi, and Skeletal-Spinal Abnormalities
Parent terms: is a syndrome; is a lipoma; is a Nevus; is a Vascular Malformations; is a Musculoskeletal Abnormalities
Evidence codes: IAGP association of genotype and phenotype; ISO sequence orthology

Genes annotated directly (3):
- Pik3r1 (phosphoinositide-3-kinase regulatory subunit 1): ISO from ClinVar
- Gna11 (guanine nucleotide binding protein, alpha 11): ISO from ClinVar PMID:25741868
- Pik3ca (phosphatidylinositol-4,5-bisphosphate 3-kinase catalytic subunit alpha): IAGP from MouseDO; ISO from CTD; ISO from OMIM; 2 more
